Transcription factor: LCORL (ligand dependent nuclear receptor corepressor like)
Species: Homo sapiens
Database: ChEA3 tissue library, skin
Content: genes co-expressed with the factor in samples of this tissue

Co-expressed genes (300):
ZNF441, SFT2D2, N4BP2L2, BRWD1, UBE3A, TAF1, RP11-504P24.3, TRIM33, PNISR, ZNF431, PCF11, ATAD2B, ZNF800, CENPC, CREBZF, GPR18, RBM12B, ARID1B, CTDSPL2, RBM39, SLC35A3, CCDC14, CLIP4, ZBTB37, AP000769.1,
LRIG2, ZNF655, SLC25A36, FSD1L, TMEM106B, ANGEL2, MBTD1, ZDHHC21, MARCHF1, PCDHA4, BOD1L1, PGAP1, WDPCP, NF1, FNTA, ALG10B, FRYL, ITPRID2, DCAF16, FAM241A, CLASP2, NOPCHAP1, SPIN3, ARFGEF1, SMAD2,
ZRANB2, ZNF736, NHLRC2, BTAF1, TRPM7, TFDP2, MYSM1, KHDC4, TAS2R18P, MON2, CCDC144BP, ODF2L, SHPRH, ASB3, FBXL4, KYNU, YTHDC2, BAZ2B, ZNRF2, CASP8AP2, MKLN1, ZNF426, SRSF11, ZDHHC17, ZNF519,
SUCO, CLN5, SENP1, ARHGAP12, MORC4, UBN2, SNX13, ORC4, ZNF224, FTO, RPAP2, CNTNAP3B, BIRC6, ATP9B, ZNF280D, ANKRD18A, RPS6KA5, BRWD3, MYEF2, RP11-124L9.2, VPS13C, USP33, RCOR3, MAP3K1, FAM76B,
OPHN1, CTPS2, L2HGDH, C5orf24, HYCC2, ZBTB34, HEATR5B, MDM4, CYSLTR1, ZC3H6, MED13, KATNBL1, MAPK8, FRK, SMAD4, RP11-1264N5.1, PTBP2, FSIP2, RABGAP1L, EYS, FAM135A, UGGT2, PUS7L, TAS2R30, KMT2E,
EXOSC6, FBXW7, ZNF780B, TANC1, PFN1P2, RC3H1, ZNF37A, ZSWIM6, RP11-71C5.2, CDK13, DDHD2, ATF7IP, TBC1D4, KPNA5, PLEKHA1, NPIPB9, DNAJB14, KANSL1L, GHR, HOOK3, NKTR, CHIC1, SPICE1, RP11-1023L17.2, RP11-1023L17.1,
XRCC2, SECISBP2, HLA-DQA1, QKI, DNM3, INTU, FGF13, PCDHB16, LPP, SREK1, CNTNAP3, SCAPER, LUC7L3, KIF21A, FOXN2, HACE1, TMEM65, SLC16A10, RP11-437B10.1, CPSF6, PEX1, SCART1, CARD8, MSL2, CEP44,
EFCAB9, PPIP5K2, CNKSR3, SASS6, MEOX2, ANKRD50, ARGLU1, CEP43, ZFP14, HP1BP3, NAB1, RP11-24B13.2, ATP10B, GAN, SLC2A13, PARP15, CCDC144A, USP32P1, MTHFD2L, NAIP, HELB, RMND5A, ZNF548, MBD5, ARL5A,
JAK2, CSPP1, ARID4B, TMEM168, AGO3, PRIMPOL, DDHD1, SNIP1, CHD6, RSRP1, DDX17, MAP4K5, YAF2, PRP4K, ABCC9, CFAP54, EPS15, ASS1P2, NOTCH2NLA, NAPEPLD, CPEB2, PIAS2, SH3YL1, GEN1, USP6NL,
DPY19L3, TPH2, CLCN3, YIPF6, FAABTP, MIPOL1, SIN3A, SRGAP2C, SP3, ATP7A, ZFC3H1, MCM9, VN1R107P, DMAC2L, SIAH1, CLK4, ZNF292, FAM221A, BX004987.1, ZC3H11A, FBXO22, CEP192, VPS13A, CEP68, ZNF24,
OGT, RSBN1L, ZBTB33, SMARCAD1, SMG1, BMS1P1, PANK3, ZNF345, DYRK1A, OSBPL8, PHF14, BRAF, OR8B3, EDRF1, CLK1, INSYN2A, ADAM22, FNBP4, ZNF471, EPHA3, ZNF37BP, SULT1B1, ARAP2, APPBP2, ZFPM2,
RASA2, RP11-445J14.1, GTF2A1, ZBTB25, PCMTD1, KLRD1, TRPC1, UGT8, MIER3, CFAP69, EPC1, KRR1, ZBTB43, OXR1, RBM26, ZNF273, ZNF26, GLIPR1L2, FUBP1, VPS13B, XRN1, ABCA5, MAP3K2, FEM1B, RP11-290L7.3
